Organism: Homo sapiens
Source: KEA3, Cheng.PPI library
Content: binding partners compiled by Cheng and colleagues

Interacting proteins (10):
- ANGPT4 (angiopoietin 4)
- MDFI (MyoD family inhibitor)
- PIK3R1 (phosphoinositide-3-kinase regulatory subunit 1)
- PTPRG (protein tyrosine phosphatase receptor type G)
- PSG5 (pregnancy specific beta-1-glycoprotein 5)
- SUMO1 (small ubiquitin like modifier 1)
- TEK (TEK receptor tyrosine kinase)
- PTPN11 (protein tyrosine phosphatase non-receptor type 11)
- PTPRC (protein tyrosine phosphatase receptor type C)
- PTPRJ (protein tyrosine phosphatase receptor type J)

Kinase: TIE1 (tyrosine kinase with immunoglobulin like and EGF like domains 1)
